regulation of glutamate uptake involved in transmission of nerve impulse
Homo sapiens, Gene Ontology annotations

Any process that modulates the frequency, rate or extent of the directed movement of L-glutamate into a neuron or glial cell.

Identifier: GO:0051946
Synonyms: regulation of glutamate reuptake; regulation of glutamate uptake involved in conduction of nerve impulse; regulation of L-glutamate reuptake; regulation of L-glutamate uptake during transmission of nerve impulse
Parent terms: is a regulation of L-glutamate import across plasma membrane; is a regulation of neurotransmitter uptake
Regulates: regulates glutamate reuptake
Child terms with annotated genes: positive regulation of glutamate uptake involved in transmission of nerve impulse (2)
Aspect: biological process
Evidence codes: ISS sequence or structural similarity; NAS non-traceable author statement

Genes annotated directly (2):
- PER2 (period circadian regulator 2): involved in, ISS
- ATP1A2 (ATPase Na+/K+ transporting subunit alpha 2): involved in, NAS PMID:23954377

Further genes annotated to more specific terms (2):
SLC17A8 ITGB1
